paraparesis
Mus musculus, Mouse Genome Informatics, Mammalian Phenotype annotations of single-gene genotypes

a weakness affecting both lower or hind limbs

Identifier: MP:0009434
Parent terms: is a hindlimb paresis

Genes whose perturbation gives this phenotype (36):
- Agrn (agrin): Agrn<nmf380>/Agrn<nmf380>
- Agtpbp1 (ATP/GTP binding protein 1): Agtpbp1<babe>/Agtpbp1<babe>
- Arhgap10 (Rho GTPase activating protein 10): Arhgap10<m1Anu>/Arhgap10<m1Anu>
- Cfap276 (cilia and flagella associated protein 276): Cfap276<em1Fuxi>/Cfap276<em1Fuxi> PMID:31199454; Cfap276<em1Fuxi>/Cfap276<+> PMID:31199454
- Chkb (choline kinase beta): Chkb<rmd>/Chkb<rmd> PMID:16371353
- Clcn1 (chloride channel, voltage-sensitive 1): Clcn1<adr-mto5J>/Clcn1<adr-mto5J>; Clcn1<m1Anu>/Clcn1<m1Anu>
- Ctsf (cathepsin F): Ctsf<tm1Hap>/Ctsf<tm1Hap> PMID:16508006
- Eef1a2 (eukaryotic translation elongation factor 1 alpha 2): Eef1a2<wst>/Eef1a2<wst>
- Gabpb1 (GA repeat binding protein, beta 1): Gabpb1<tm1Hhx>/Gabpb1<tm1Hhx> PMID:18426908
- Galc (galactosylceramidase): Galc<twi>/Galc<twi> PMID:12270695
- Gria2 (glutamate receptor, ionotropic, AMPA2 (alpha 2)): Gria2<tm1Rsp>/Gria2<+> PMID:7502080
- Ighmbp2 (immunoglobulin mu DNA binding protein 2): Ighmbp2<em1Cx>/Ighmbp2<em1Cx> PMID:36413117
- inad: inad/inad PMID:15859351
- Lamc1 (laminin, gamma 1): Lamc1<tm1Strl>/Lamc1<tm1.2Strl> PMID:22767514
- Lrrc8a (leucine rich repeat containing 8A VRAC subunit A): Lrrc8a<tm1.1Geha>/Lrrc8a<tm1.1Geha> PMID:24752297
- Ltn1 (listerin E3 ubiquitin protein ligase 1): Ltn1<lister>/Ltn1<lister> PMID:19196968
- Lyst (lysosomal trafficking regulator): Lyst<bg-J>/Lyst<bg-J>; Lyst<bg-2J>/Lyst<bg-2J>
- Mapt (microtubule-associated protein tau): Mapt<tm3.1(FUS)Neas>/Mapt<+> PMID:26842965
- Met (met proto-oncogene, receptor tyrosine kinase): Met<tm2Cpo>/Met<tm2Cpo> PMID:8898205
- Morc2a (microrchidia 2A): Morc2a<em1Snupy>/Morc2a<+> PMID:34695197
- nad: nad/nad PMID:16542671
- Ndrg1 (N-myc downstream regulated gene 1): Ndrg1<tm1Myta>/Ndrg1<tm1Myta> PMID:15082788
- nma (neuromuscular ataxia): nma/nma PMID:11003693
- nmf419: nmf419/nmf419
- pl (paraparesis-lethal): pl/pl
- Plaa (phospholipase A2, activating protein): Plaa<em1Pmi>/Plaa<em1Pmi> PMID:28413018
- Plp1 (proteolipid protein (myelin) 1): Plp1<jp>/Y PMID:14169723; Plp1<tm1Kan>/? PMID:11872612
- Psap (prosaposin): Psap<tm1Suz>/Psap<tm1Suz> PMID:9678511; Psap<tm3.1Ggb>/Psap<tm3.1Ggb> PMID:20015957
- Qki (quaking, KH domain containing RNA binding): Qki<qk-v>/Qki<qk-v> PMID:14169723
- Scn8a (sodium channel, voltage-gated, type VIII, alpha): Scn8a<med>/Scn8a<med>
- Slc12a6 (solute carrier family 12, member 6): Slc12a6<tm1Dlp>/Slc12a6<tm1Dlp> PMID:12368912; Slc12a6<gaxp>/Slc12a6<gaxp> PMID:18343091
- Smn1 (survival motor neuron 1): Smn1<tm1Msd>/Smn1<tm1Rako> PMID:19497369
- Spart (spartin): Spart<tm1.1Xen>/Spart<tm1.1Xen> PMID:22619377
- Sptbn4 (spectrin beta, non-erythrocytic 4): Sptbn4<qv-7J>/Sptbn4<qv-7J>
- Syne1 (spectrin repeat containing, nuclear envelope 1): Syne1<tm1.1Mcn>/Syne1<tm1.1Mcn> PMID:19008300
- Usp14 (ubiquitin specific peptidase 14): Usp14<nmf375>/Usp14<nmf375>
